Influenza A virus (A/little yellow-shouldered bat/Guatemala/164/2009(H17N10)): curated Gene Ontology annotations
Source: UniProt-GOA
Evidence codes: IPI physical interaction

identical protein binding (molecular function, GO:0042802)
- NA (Neuraminidase): enables, IPI with UniProtKB:H6QM85 PMID:23012478
